Organism: Homo sapiens
Source: GenCC gene-disease validity submissions

Genes (1):
- CLDN1 (claudin 1): strong (autosomal recessive, Genomics England PanelApp); strong (autosomal recessive, Labcorp Genetics (formerly Invitae)) PMID:11889141 PMID:15521008; supportive (autosomal recessive, Orphanet) PMID:15521008; definitive (autosomal recessive, G2P) PMID:15521008 PMID:16619213

Disease: neonatal ichthyosis-sclerosing cholangitis syndrome
Identifier: MONDO:0011874
